Set: TG(20:4(5Z,8Z,11Z,14Z)/22:4(7Z,10Z,13Z,16Z)/18:4(6Z,9Z,12Z,15Z))
Species: Homo sapiens
Database: Harmonizome dataset HMDB Metabolites of Enzymes
Link: http://www.hmdb.ca/metabolites/HMDB54248
Set type: metabolite
Association: protein-metabolite associations by manual literature curation
Measurement: association by literature curation

Genes (34):
PNLIPRP2, APOB, MTTP, CPT1A, MOGAT2, CPT2, PNPLA3, LIPG, APOC3, APOA5, PLB1, APOA4, SLC27A1, APOE, APOA1, LIPF, P4HB, DGAT1, CEL, MGLL, DGAT2, LIPA, CD36, LIPE, PNPLA4,
CPT1B, MOGAT3, LIPC, LPL, PNLIP, CES1, CETP, MOGAT1, PNLIPRP1
